Organism: Sus scrofa
Source: Gene Ontology annotations
Aspect: biological process
Evidence codes: IEA electronic annotation

Genes annotated directly (1):
- SIX4 (SIX homeobox 4): involved in, IEA

GO term: regulation of branch elongation involved in ureteric bud branching
Any process that modulates the frequency, rate or extent of branch elongation involved in ureteric bud branching, the growth of a branch of the ureteric bud along its axis.
Identifier: GO:0072095
Parent terms: is a regulation of developmental growth
Regulates: regulates branch elongation involved in ureteric bud branching
